Organism: Mus musculus
Source: miEAA, miRPathDB GO Biological process mature

microRNAs (1):
mmu-miR-211-5p

microRNA set: artery development
